Organism: Homo sapiens
Source: miEAA, miRTarBase mature

microRNAs (32):
- hsa-miR-548ac
- hsa-miR-548f-3p
- hsa-miR-548ae-3p
- hsa-miR-548j-3p
- hsa-miR-3674
- hsa-miR-27a-3p
- hsa-miR-548bb-3p
- hsa-miR-6073
- hsa-miR-548ah-3p
- hsa-miR-548d-3p
- hsa-miR-142-3p
- hsa-miR-548a-3p
- hsa-miR-122b-3p
- hsa-miR-548az-3p
- hsa-miR-21-3p
- hsa-miR-548z
- hsa-miR-548ar-3p
- hsa-miR-5582-3p
- hsa-miR-548h-3p
- hsa-miR-548am-3p
- hsa-miR-548x-3p
- hsa-miR-6844
- hsa-miR-548aj-3p
- hsa-miR-4280
- hsa-miR-4494
- hsa-miR-548aq-3p
- hsa-miR-335-5p
- hsa-miR-494-3p
- hsa-miR-513a-5p
- hsa-miR-27b-3p
- hsa-miR-548e-3p
- hsa-miR-6505-3p

microRNA set: ARNTL
